# encephalitis

Organism: Danio rerio
Source: Alliance of Genome Resources disease annotations
Evidence codes: IEA electronic annotation

A brain disease that is characterized as an acute inflammation of the brain with flu-like symptoms.

Associated genes (13):
- mbpb (myelin basic protein b): marker via orthology, IEA based on Mbp (Rno)
- neflb (neurofilament light chain b): marker via orthology, IEA based on NEFL (Hsa)
- cdk4 (cyclin dependent kinase 4): implicated via orthology, IEA based on CAK1 (Sce)
- rnh1 (ribonuclease/angiogenin inhibitor 1): implicated via orthology, IEA based on RNH1 (Hsa)
- rela (RELA proto-oncogene, NF-kB subunit a): implicated via orthology, IEA based on Rela (Rno)
- il1b (interleukin 1, beta): marker via orthology, IEA based on Il1b (Rno)
- syf2 (SYF2 pre-mRNA-splicing factor): marker via orthology, IEA based on Syf2 (Rno)
- si:ch211-213a13.5 (si:ch211-213a13.5): implicated via orthology, IEA based on RNH1 (Hsa)
- ngb (neuroglobin): marker via orthology, IEA based on Ngb (Rno)
- nefla (neurofilament light chain a): marker via orthology, IEA based on NEFL (Hsa)
- nfkbiab (nuclear factor of kappa light polypeptide gene enhancer in B-cells inhibitor, alpha b): marker via orthology, IEA based on Nfkbia (Rno)
- il1fma (interleukin-1 family member A): marker via orthology, IEA based on Il1rn (Rno)
- tnfa (tumor necrosis factor a (TNF superfamily, member 2)): marker via orthology, IEA based on Tnf (Rno)

Further genes annotated to more specific terms (15):
ace, becn1, ccr11.1, ccr2, cd40, cd40lg, cxcl8a, cxcl8b.1, cxcl8b.3, e2f1, mmp9, rfc1, s100b, traf3, tyrobp

Identifier: DOID:9588
Synonyms: brain inflammation; Rasmussen's Syndrome; Rasmussen encephalitis; Rasmussen syndrome
Parent terms: is a Inflammation; is a brain disease
Child terms with annotated genes: Infectious Encephalitis (17)
